familial partial lipodystrophy type 3
Rattus norvegicus, Alliance of Genome Resources disease annotations

A familial partial lipodystrophy characterized by autosomal dominant inheritance that has material basis in mutation in the PPARG gene on chromosome 3p25.

Identifier: DOID:0070204
Synonyms: familial partial lipodystrophy associated with PPARG mutations; FPLD3; PPARG-related familial partial lipodystrophy; PPARG-related FPLD
Parent terms: is a familial partial lipodystrophy; is a autosomal dominant disease
Evidence codes: IEA electronic annotation

Associated genes (1):
- Pparg (peroxisome proliferator-activated receptor gamma): implicated via orthology, IEA based on PPARG (Hsa)
